Organism: Homo sapiens
Source: miEAA, GO Annotations indirect mature

microRNAs (120):
hsa-miR-106a-5p, hsa-miR-106b-5p, hsa-miR-1205, hsa-miR-1224-3p, hsa-miR-1238-3p, hsa-miR-1253, hsa-miR-1260a, hsa-miR-1260b, hsa-miR-1277-5p, hsa-miR-130a-3p, hsa-miR-130b-3p, hsa-miR-130b-5p, hsa-miR-142-5p, hsa-miR-17-5p, hsa-miR-181a-5p, hsa-miR-185-5p, hsa-miR-188-3p, hsa-miR-191-3p, hsa-miR-19a-3p, hsa-miR-19b-3p, hsa-miR-20a-5p, hsa-miR-20b-5p, hsa-miR-301a-3p, hsa-miR-301b-3p, hsa-miR-30a-3p,
hsa-miR-30d-3p, hsa-miR-30e-3p, hsa-miR-3124-3p, hsa-miR-3127-5p, hsa-miR-3134, hsa-miR-3156-3p, hsa-miR-3158-3p, hsa-miR-323a-3p, hsa-miR-33a-3p, hsa-miR-3609, hsa-miR-3646, hsa-miR-3662, hsa-miR-3665, hsa-miR-3666, hsa-miR-3671, hsa-miR-376c-3p, hsa-miR-3918, hsa-miR-4295, hsa-miR-4306, hsa-miR-4307, hsa-miR-4418, hsa-miR-4433a-3p, hsa-miR-4446-5p, hsa-miR-4534, hsa-miR-454-3p,
hsa-miR-4639-5p, hsa-miR-4644, hsa-miR-4671-3p, hsa-miR-4686, hsa-miR-4698, hsa-miR-4719, hsa-miR-4768-3p, hsa-miR-4796-3p, hsa-miR-495-5p, hsa-miR-5003-3p, hsa-miR-5011-5p, hsa-miR-509-3-5p, hsa-miR-509-5p, hsa-miR-516a-3p, hsa-miR-516b-3p, hsa-miR-518a-5p, hsa-miR-519a-3p, hsa-miR-519b-3p, hsa-miR-519c-3p, hsa-miR-519d-3p, hsa-miR-526b-3p, hsa-miR-527, hsa-miR-539-5p, hsa-miR-548a-5p, hsa-miR-548ab,
hsa-miR-548ad-5p, hsa-miR-548ae-5p, hsa-miR-548ag, hsa-miR-548ah-5p, hsa-miR-548ai, hsa-miR-548ak, hsa-miR-548am-5p, hsa-miR-548ap-5p, hsa-miR-548aq-5p, hsa-miR-548ar-5p, hsa-miR-548as-5p, hsa-miR-548au-5p, hsa-miR-548av-3p, hsa-miR-548av-5p, hsa-miR-548ay-5p, hsa-miR-548b-5p, hsa-miR-548ba, hsa-miR-548bb-5p, hsa-miR-548c-5p, hsa-miR-548d-5p, hsa-miR-548h-5p, hsa-miR-548i, hsa-miR-548j-5p, hsa-miR-548k, hsa-miR-548l,
hsa-miR-548o-5p, hsa-miR-548w, hsa-miR-548y, hsa-miR-559, hsa-miR-5590-3p, hsa-miR-5591-3p, hsa-miR-570-5p, hsa-miR-607, hsa-miR-657, hsa-miR-660-5p, hsa-miR-670-3p, hsa-miR-6780a-3p, hsa-miR-6832-3p, hsa-miR-6881-3p, hsa-miR-7111-3p, hsa-miR-7162-5p, hsa-miR-8054, hsa-miR-8082, hsa-miR-877-3p, hsa-miR-93-5p

microRNA set: NAD+ diphosphatase activity (GO:0000210)
